Organism: Drosophila melanogaster
Source: Gene Ontology annotations
Aspect: biological process
Evidence codes: IBA biological aspect of ancestor; IEA electronic annotation; IGI genetic interaction; IMP mutant phenotype; NAS non-traceable author statement

Genes annotated directly (10):
- Atg9 (Autophagy-related 9): involved in, IMP PMID:29144896
- gig (gigas): involved in, NAS PMID:11390358; IGI with UniProtKB:Q8T9I6 PMID:12172555; IEA
- Tsc1 (Tsc1): involved in, NAS PMID:11390358; IGI with UniProtKB:Q8T9I6 PMID:12172555; IBA
- Atg1 (Autophagy-related 1): involved in, IMP PMID:17347671
- ATPsynD (ATP synthase, subunit D): involved in, IMP PMID:25220459
- Nprl2 (Nitrogen permease regulator-like 2): involved in, IMP (part of cellular response to amino acid starvation) PMID:23723238
- Iml1 (Increased minichromosome loss 1): involved in, IMP (part of cellular response to amino acid starvation) PMID:23723238
- TBC1d7 (TBC1 domain family member 7): involved in, NAS PMID:11390358; IBA
- PRAS40 (Proline-rich Akt substrate 40 kDa): involved in, IGI with S6k PMID:22264732; IEA
- Nprl3 (Nitrogen permease regulator-like 3): involved in, IMP (part of cellular response to amino acid starvation) PMID:23723238; IEA

Complexes and other annotated entities (1):
- TSC1-TSC2 complex: involved in, NAS PMID:11390358

Further genes annotated to more specific terms (11):
- AMPKalpha (AMP-activated protein kinase alpha subunit)
- CG11596 (uncharacterized protein)
- ex (expanded)
- Pdk1 (Phosphoinositide-dependent kinase 1)
- Pten (Phosphatase and tensin homolog)
- Ptp61F (Protein tyrosine phosphatase 61F)
- Rheb (Ras homolog enriched in brain)
- RpL10Ab (Ribosomal protein L10Ab)
- Sesn (Sestrin)
- Wdr59 (WD repeat domain 59)
- wrd (well-rounded)

GO term: negative regulation of TOR signaling
Any process that stops, prevents, or reduces the frequency, rate or extent of TOR signaling.
Identifier: GO:0032007
Synonyms: down regulation of TOR signaling pathway; down-regulation of TOR signaling pathway; downregulation of TOR signaling pathway; negative regulation of target of rapamycin signaling pathway; negative regulation of target of rapamycin signalling pathway; negative regulation of TOR signaling pathway
Parent terms: is a regulation of TOR signaling; is a negative regulation of intracellular signal transduction
Regulates: negatively regulates TOR signaling
Child terms with annotated genes: negative regulation of TORC2 signaling (1); negative regulation of TORC1 signaling (16)
